MP_ABNORMAL_BLOOD_FLOW_VELOCITY
Mus musculus, MSigDB 2026.2.Mm, Mammalian Phenotype Ontology

any anomaly in the rate of flow of the blood through vessels

Exact source: MP:0000233

Members (31):
Acta2, Adora3, Agt, Agtr2, Apoe, Cdk13, Cited2, Col2a1, Cybb, Dcbld2, Entpd1, Erbb4, Klf3, Lox, Mas1, Mb, Mus81, Nos1, Nos3, Npas2, Nt5e, Ptger3, Ptgs1, Rgs4, Slc14a2,
Spp1, Timp4, Tns1, Trpv1, Txnrd2, Vgll4
